Gene set: Influenza A virus (A/Shanghai/02/2013(H7N9)) HA2 (gene: HA)
Species: Homo sapiens
Database: Enrichr library Virus-Host PPI P-HIPSTer 2020
Set type: human proteins that interact, or are predicted to interact, with a virus or viral protein
Resource: http://phipster.org/

Genes (41):
APP, ATM, B2M, BAG3, CD101, CD200R1L, CD7, CD8A, CD8B, ESR1, FN1, GPA33, GRB2, HAPLN1, IGSF3, IGSF8, KIR3DS1, LILRB1, LILRB2, MPZL3, NPM1, PABPC1, PIK3R1, PILRB, PKM,
Q6P2N6, SRC, STAT1, STAT3, STMN4, TBP, TPM4, TTN, TUBA1A, TUBA1B, TUBA1C, TUBA3C, VCAM1, VPREB3, VSTM2B, VSTM4
